Organism: Homo sapiens
Source: Rat Genome Database disease ontology annotations
Evidence codes: IDA direct assay; ISO sequence orthology

Genes annotated directly (5):
- ACE (angiotensin I converting enzyme): ISO PMID:26401072
- ACE2 (angiotensin converting enzyme 2): severity, ISO PMID:19517214; ISO PMID:22837003
- CASP3 (caspase 3): treatment, ISO PMID:28740344
- CASP7 (caspase 7): treatment, ISO PMID:28740344
- SERPINA1 (serpin family A member 1): treatment, IDA PMID:23835442

Disease: chemical colitis
A colitis caused_by introduction of various chemicals.
Identifier: DOID:0060186
Parent terms: is a colitis
